Organism: Sus scrofa
Source: Gene Ontology annotations
Aspect: biological process
Evidence codes: IBA biological aspect of ancestor; IEA electronic annotation

Genes annotated directly (4):
- STAP1 (signal transducing adaptor family member 1): involved in, IEA
- F2RL1 (F2R like trypsin receptor 1): involved in, IEA
- TREM2 (triggering receptor expressed on myeloid cells 2): involved in, IBA; IEA
- C3 (complement C3): involved in, IEA

GO term: positive regulation of phagocytosis, engulfment
Any process that activates or increases the frequency, rate or extent of the internalization of bacteria, immune complexes and other particulate matter or of an apoptotic cell by phagocytosis.
Identifier: GO:0060100
Parent terms: is a positive regulation of phagocytosis; is a regulation of phagocytosis, engulfment; is a positive regulation of membrane invagination
Regulates: positively regulates phagocytosis, engulfment
Child terms with annotated genes: positive regulation of engulfment of apoptotic cell (1)
